ARL2
Homo sapiens, miEAA, NPInter precursor

microRNAs (4):
- hsa-mir-107
- hsa-mir-122
- hsa-mir-150
- hsa-mir-6838
